# cytoskeleton-dependent cytokinesis

Organism: Bos taurus
Source: Gene Ontology annotations
Aspect: biological process
Evidence codes: IBA biological aspect of ancestor; IEA electronic annotation

A cytokinesis that involves the function of a set of proteins that are part of the microfilament or microtubule cytoskeleton.

Genes annotated directly (2):
- DCTN3 (dynactin subunit 3): involved in, IEA; IBA
- IST1 (IST1 factor associated with ESCRT-III): involved in, IEA

Genes annotated directly: involved in, IBA (12):
SEPTIN6, SEPTIN12, SEPTIN2, SEPTIN8, SEPTIN7, SEPTIN14, SEPTIN5, SEPTIN11, SEPTIN10, SEPTIN4, SEPTIN1, SEPTIN3

Further genes annotated to more specific terms (52):
RTKN, CFL1, MTMR3, RHOB, RACGAP1, INCENP, CHMP4A, UNC119, BIRC5, ARL3, MITD1, PLK1, CHMP3, SHCBP1L, LZTS2, VPS4A, LUZP1, MAP9, CEP55, SPTBN1, CNTROB, SPIRE2, SNX33, ANK3, ZFYVE26,
VPS4B, CHMP6, ZFYVE19, CHMP1B, CUL7, RHOC, SPAST, RHOA, CHMP4C, MTMR4, SNX9, KLHDC8B, ECT2, KIF20A, RASA1, CHMP5, AURKB, NUSAP1, MYH10, ROCK1, KIF4A, EFHC1, PDCD6IP, ROCK2, ALKBH4,
CIT, WASHC5

Identifier: GO:0061640
Parent terms: is a cytokinesis
Child terms with annotated genes: mitotic cytokinesis (48); assembly of actomyosin apparatus involved in cytokinesis (1); meiotic cytokinesis (4); cleavage furrow formation (5); cleavage furrow ingression (1); contractile ring contraction (1); actomyosin contractile ring organization (1)
